GOBP_CYTOPLASMIC_TRANSLATION
Mus musculus, MSigDB 2026.2.Mm, GO biological process

cytoplasmic translation

Exact source: GO:0002181

Members (247):
Aars1, Abce1, Akt1, Akt1s1, Akt2, Alkbh3, Ang, Ang2, Ang4, Ang5, Ankzf1, Ascc2, Ascc3, Atxn3, Cdk5rap3, Ckap5, Cnbp, Cpeb1, Cpeb2, Cpeb3, Cpeb4, Csde1, Dap, Dapl1, Ddrgk1,
Denr, Depdc5, Dhx29, Dhx36, Dhx9, Drg1, Drg2, Eef2, Eif2ak2, Eif2ak4, Eif2b1, Eif2b2, Eif2b3, Eif2b4, Eif2b5, Eif2d, Eif2s2, Eif2s3x, Eif2s3y, Eif3a, Eif3b, Eif3c, Eif3d, Eif3e, Eif3f,
Eif3g, Eif3h, Eif3i, Eif3j1, Eif3j2, Eif3k, Eif3l, Eif3m, Eif4a1, Eif4a2, Eif4e2, Eif4ebp1, Eif5, Elac1, Etf1, Fau, Fbxo4, Fmr1, Ftsj1, Fxr1, Gcn1, Gigyf2, Gm6525, Gpr155, Gsk3b,
Gtpbp1, Gtpbp2, Habp4, Hbs1l, Hhex, Hnrnpd, Hnrnpu, Htatip2, Igf2bp1, Impact, Klhdc10, Lamtor1, Lin28a, Ltn1, Mcts1, Mcts2, Mettl3, Mif4gd, Mrpl58, Mtif2, Mtor, Mtres1, Mtrfr, Ncbp1, Ncbp2,
Nck1, Nemf, Nmnat2, Npm1, Nprl2, Ogt, Otud3, Paip1, Parp16, Pelo, Piwil1, Piwil2, Pkm, Pkp1, Plxnb2, Prkaa1, Prkaa2, Prrc2a, Prrc2b, Prrc2c, Ptrh1, Rack1, Rbm24, Rbm4, Rchy1,
Rheb, Rnf14, Rnf152, Rnf25, Rnh1, Rpl10, Rpl10a, Rpl10l, Rpl11, Rpl12, Rpl13, Rpl13a, Rpl14, Rpl15, Rpl17, Rpl18, Rpl18a, Rpl19, Rpl21, Rpl22, Rpl22l1, Rpl23, Rpl23a, Rpl24, Rpl26,
Rpl27, Rpl27a, Rpl27rt, Rpl28, Rpl29, Rpl3, Rpl30, Rpl31, Rpl32, Rpl34, Rpl35, Rpl35a, Rpl36, Rpl36a, Rpl37, Rpl37a, Rpl38, Rpl39, Rpl39l, Rpl3l, Rpl4, Rpl41, Rpl5, Rpl6, Rpl7,
Rpl7a, Rpl8, Rpl9, Rplp0, Rplp1, Rplp1rt, Rplp2, Rps10, Rps11, Rps12, Rps13, Rps14, Rps15, Rps15a, Rps16, Rps17, Rps18, Rps19, Rps2, Rps20, Rps21, Rps23, Rps24, Rps25, Rps26,
Rps27a, Rps28, Rps29, Rps3, Rps3a1, Rps4x, Rps5, Rps6, Rps6kb1, Rps6kb2, Rps7, Rps8, Rps9, Rpsa, Rptor, Rraga, Rragc, Samtor, Sars1, Saysd1, Serbp1, Sh3bgrl, Skic2, Skic3, Skic8,
Slbp, Smyd5, Syncrip, Tbk1, Tcf25, Trip4, Trnt1, Tsc2, Uba52, Ufl1, Ufsp2, Unk, Usp10, Usp21, Usp4, Wdr24, Ybx1, Ythdf2, Ywhag, Zc3h15, Zfp385a, Zfp598
